PMC8519939-41525 2021 248 MOESM5 ESM.xlsx-BMI1 DN MEL18 DN V1 DN-Ensemble Gene ID
Homo sapiens, Enrichr library Rummagene signatures

Study: PMC8519939
Set type: gene sets mined from supplementary tables of open-access papers
Resource: https://rummagene.com/

Labelled down (141):
AQP3, ERCC4, SAYSD1, CFAP20, PROM1, MIA, MAP7, PLGRKT, ACOX2, IRF9, OLFM4, FCGRT, PIGN, PCDH8, ZNF423, OGDHL, COL14A1, KANSL3, PEX11A, DYNLT3, CUX2, LMO3, SERPINI1, FOS, PDLIM5,
GNPTAB, HOXC13, KLHL2, REEP2, API5, EHHADH, DOK5, TMEM176A, DDX60, EPYC, GAS2, KCNJ16, IFI27L1, BST2, ID4, GPR137B, GPX3, SPINT2, PRDX2, SSPN, TCEA2, COL9A3, GAS7, RBP4, SELENOP,
AK1, CTSH, NSF, SEMA3E, SPAG16, VAV3, PDCD4, GTF2A1L, ASPHD1, DUSP2, STON1, BMI1, CH25H, APOE, EDN3, IFI27, NUDT9, PPARGC1A, PDE4B, S100A4, SPINT1, TRIM2, ID2, ITGA7, ABCA4,
LEPR, MCTS1, STON1-GTF2A1L, CNMD, MSRB2, SOCS2, ETFB, RNF115, PNMA8A, KCNV1, EFHD1, MAOB, PDE5A, IFITM1, SLC17A6, IDH1, WFDC2, CYTL1, TSFM, CDH10, TMEM176B, SOX2, GPR88, UBE2L6, IL1R1,
EVI5, COMMD3-BMI1, SEC31B, MTA2, PDE3A, PEG3, PCP4, ESRP1, TTC33, DPYD, SMR3B, PCSK1, NR2E1, CHL1, SLC4A4, OSBPL10, CLIP3, CREM, IFITM3, PDE7B, SCNN1A, CXCL14, LY6E, TSPAN1, UNC5C,
IFI27L2, SECTM1, NMNAT2, EPHA4, SLPI, CA2, EYA4, PENK, DPM3, DLK1, CRLF1, NEFH, A2M, CCKAR, SLC16A4, TMOD1
